negative regulation of hemopoiesis
Macaca mulatta, Gene Ontology annotations

Any process that stops, prevents or reduces the frequency, rate or extent of hemopoiesis.

Identifier: GO:1903707
Synonyms: down regulation of blood cell biosynthesis; down regulation of blood cell formation; down regulation of haemopoiesis; down regulation of hematopoiesis; down regulation of hemopoiesis; down-regulation of blood cell biosynthesis
Parent terms: is a negative regulation of immune system process; is a negative regulation of cell development; is a negative regulation of multicellular organismal process; is a regulation of hemopoiesis
Regulates: negatively regulates hemopoiesis
Child terms with annotated genes: negative regulation of leukocyte differentiation (55)
Aspect: biological process
Evidence codes: IEA electronic annotation

Genes annotated directly (2):
- IL17D (interleukin 17D): involved in, IEA
- HSPA9 (heat shock protein family A (Hsp70) member 9): involved in, IEA

Further genes annotated to more specific terms (55):
ADIPOQ ANXA1 APCS ASCL2 BMP4 C1QC CBFB CCL3 CD69 CDK6 CLEC12A CTLA4 FBN1 FBXW7 FOXJ1 FOXP3 GLI3 GPR137 GPR137B GPR55 HOXA7 IFNB1 IFNL1 IHH IL2
INPP5D IRF1 LAG3 LILRB1 LOXL3 LRRC17 MAFB MDK MYC RARA RC3H1 RC3H2 RUNX3 SFRP1 SMAD7 SOCS1 SOCS5 STAC2 STAT5A TAOK3 TBX21 TCTA TMEM131L TMEM176B TMEM178A
TNFAIP6 ZBTB7B ZC3H12A ZC3H8 ZFPM1
